resistance to chemicals: decreased (2,2,2-trichloroethanol)
Saccharomyces cerevisiae S288C, Saccharomyces Genome Database phenotype annotations

Parent terms: is a resistance to chemicals: decreased

Genes whose perturbation gives this phenotype (21):
- NEO1 (aminophospholipid-translocating P4-type ATPase NEO1): null, heterozygous diploid, competitive growth, increased sensitivity to the IC20 concentration of 2,2,2-trichloroethanol relative to wt PMID:36087727
- CWC2 (active spliceosome conformation promoter CWC2): null, heterozygous diploid, competitive growth, increased sensitivity to the IC50 concentration of 2,2,2-trichloroethanol relative to wt PMID:36087727
- HEM15 (ferrochelatase HEM15): null, heterozygous diploid, competitive growth, increased sensitivity to the IC50 concentration of 2,2,2-trichloroethanol relative to wt PMID:36087727
- CYR1 (adenylate cyclase): null, heterozygous diploid, competitive growth, increased sensitivity to the IC50 concentration of 2,2,2-trichloroethanol relative to wt PMID:36087727
- RPG1 (translation initiation factor eIF3 core subunit a): null, heterozygous diploid, competitive growth, increased sensitivity to the IC10 concentration of 2,2,2-trichloroethanol relative to wt PMID:36087727
- SLD7 (Sld7p): null, heterozygous diploid, competitive growth, increased sensitivity to the IC50 concentration of 2,2,2-trichloroethanol relative to wt PMID:36087727
- PSF3 (DNA replication protein PSF3): null, heterozygous diploid, competitive growth, increased sensitivity to the IC50 concentration of 2,2,2-trichloroethanol relative to wt PMID:36087727
- RDS3 (U2 snRNP complex subunit RDS3): null, heterozygous diploid, competitive growth, increased sensitivity to the IC20 concentration of 2,2,2-trichloroethanol relative to wt PMID:36087727
- YLR076C: null, heterozygous diploid, competitive growth, increased sensitivity to the IC20 concentration of 2,2,2-trichloroethanol relative to wt PMID:36087727
- TAF5 (chromatin modification protein): null, heterozygous diploid, competitive growth, increased sensitivity to the IC50 concentration of 2,2,2-trichloroethanol relative to wt PMID:36087727
- MYO2 (myosin 2): null, heterozygous diploid, competitive growth, increased sensitivity to the IC50 concentration of 2,2,2-trichloroethanol relative to wt PMID:36087727
- EXO70 (GTP-Rho binding exocyst subunit EXO70): null, heterozygous diploid, competitive growth, increased sensitivity to the IC20 concentration of 2,2,2-trichloroethanol relative to wt PMID:36087727
- NUP82 (linker nucleoporin NUP82): null, heterozygous diploid, competitive growth, increased sensitivity to the IC50 concentration of 2,2,2-trichloroethanol relative to wt PMID:36087727
- COG3 (Golgi transport complex subunit COG3): null, heterozygous diploid, competitive growth, increased sensitivity to the IC20 concentration of 2,2,2-trichloroethanol relative to wt PMID:36087727
- DUO1 (Duo1p): null, heterozygous diploid, competitive growth, increased sensitivity to the IC50 concentration of 2,2,2-trichloroethanol relative to wt PMID:36087727
- INO80 (chromatin-remodeling ATPase INO80): null, heterozygous diploid, competitive growth, increased sensitivity to the IC50 concentration of 2,2,2-trichloroethanol relative to wt PMID:36087727
- UTP8 (Utp8p): null, heterozygous diploid, competitive growth, increased sensitivity to the IC20 concentration of 2,2,2-trichloroethanol relative to wt PMID:36087727
- CCT7 (chaperonin-containing T-complex subunit CCT7): null, heterozygous diploid, competitive growth, increased sensitivity to the IC20 concentration of 2,2,2-trichloroethanol relative to wt PMID:36087727
- SAH1 (adenosylhomocysteinase): null, heterozygous diploid, competitive growth, increased sensitivity to the IC50 concentration of 2,2,2-trichloroethanol relative to wt PMID:36087727
- DBP9 (ATP-dependent DNA/RNA helicase): null, heterozygous diploid, competitive growth, increased sensitivity to the IC20 concentration of 2,2,2-trichloroethanol relative to wt PMID:36087727
- BRF1 (transcription factor TFIIIB subunit BRF1): null, heterozygous diploid, competitive growth, increased sensitivity to the IC50 concentration of 2,2,2-trichloroethanol relative to wt PMID:36087727
